Organism: Caenorhabditis elegans
Source: WormEnrichr library GO Molecular Function AutoRIF
Set type: genes linked to the term through PubMed papers that mention both

Genes (24):
daf-2, acl-7, acs-1, cytb-5.1, acox-1.1, fat-7, ads-1, elo-2, fat-6, acs-2, daf-7, rsks-1, acox-1.2, cytb-5.2, fat-2, daf-16, fard-1, fat-5, klf-3, sbp-1, fat-4, nhr-64, fat-1, far-1

Gene list: acyl-CoA desaturase activity (GO:0016215)
